Organism: Mus musculus
Source: TFLink, small- and large-scale evidence

Targets (4):
- Tmem218 (transmembrane protein 218)
- Cic (capicua transcriptional repressor)
- Ap4e1 (adaptor-related protein complex AP-4, epsilon 1)
- Rps26 (ribosomal protein S26)

Transcription factor: Was (Wiskott-Aldrich syndrome)
